Organism: Homo sapiens
Source: Harmonizome dataset HMDB Metabolites of Enzymes
Set type: metabolite
Association: protein-metabolite associations by manual literature curation
Measurement: association by literature curation

Genes (21):
UGT1A10, CES2, UGT1A9, UGT2B28, UGT1A7, UGT2B11, UGT1A4, UGT1A8, UGT1A3, UGT1A1, UGT2B10, CES1, UGT2B15, UGT2B7, UGT1A5, UGT2B17, UGT2A1, UGT1A6, UGT2A3, GUSB, UGT2B4

Gene list: SN-38
A pyranoindolizinoquinoline that has formula C22H20N2O5. (Chemical Entities of Biological Interest Ontology, CHEBI_8988)
Link: http://www.hmdb.ca/metabolites/HMDB60510
